guanosine catabolic process
Xenopus tropicalis, Gene Ontology annotations

The chemical reactions and pathways resulting in the breakdown of guanine, guanine riboside, a nucleoside with a wide species distribution.

Identifier: GO:0046115
Synonyms: guanosine breakdown; guanosine catabolism; guanosine degradation
Parent terms: is a guanosine metabolic process; is a guanosine-containing compound catabolic process
Aspect: biological process
Evidence codes: IBA biological aspect of ancestor

Genes annotated directly (1):
- pnp (purine nucleoside phosphorylase): involved in, IBA
